Uterine Cervical Neoplasms
Homo sapiens, Comparative Toxicogenomics Database

Identifier: MESH:D002583

Marker or mechanism genes (32):
- EGFR (epidermal growth factor receptor): PMID 18703609, 20859196, 21329967
- MYC (MYC proto-oncogene, bHLH transcription factor): PMID 26432044
- CCND1 (cyclin D1): PMID 26432044
- BIRC5 (baculoviral IAP repeat containing 5): PMID 26432044
- TERT (telomerase reverse transcriptase): PMID 19151717
- STAT3 (signal transducer and activator of transcription 3): PMID 25061499
- YY1 (YY1 transcription factor): PMID 21792014
- HES1 (hes family bHLH transcription factor 1): PMID 25061499
- ZNF667-AS1 (ZNF667 antisense RNA 1): PMID 29707199
- WNT5A (Wnt family member 5A): PMID 25061499
- CASP8 (caspase 8): PMID 17450141
- GREP1 (glycine rich extracellular protein 1): PMID 34652879
- CYLD (CYLD lysine 63 deubiquitinase): PMID 29477382
- APOBEC3B (apolipoprotein B mRNA editing enzyme catalytic subunit 3B): PMID 23852168
- HOTAIR (HOX transcript antisense RNA): PMID 29572071
- PIAS3 (protein inhibitor of activated STAT 3): PMID 25061499
- POU4F1 (POU class 4 homeobox 1): PMID 21928122
- VEGFA (vascular endothelial growth factor A): PMID 26432044
- MIR501 (microRNA 501): PMID 29477382
- WNT2 (Wnt family member 2): PMID 25061499
- RARB (retinoic acid receptor beta): PMID 17961338
- MTOR (mechanistic target of rapamycin kinase): PMID 18058806
- CLPTM1L (CLPTM1 like): PMID 19151717
- JAK2 (Janus kinase 2): PMID 27470402
- NOTCH2 (notch receptor 2): PMID 25061499
- MTHFR (methylenetetrahydrofolate reductase): PMID 17303386
- ERCC1 (ERCC excision repair 1, endonuclease non-catalytic subunit): PMID 20934765
- FGFR3 (fibroblast growth factor receptor 3): OMIM 603956
- CTNNB1 (catenin beta 1): PMID 25061499
- HLA-DPB2 (major histocompatibility complex, class II, DP beta 2 (pseudogene)): PMID 23817570
- NOTCH1 (notch receptor 1): PMID 25061499
- HLA-DPB1 (major histocompatibility complex, class II, DP beta 1): PMID 23817570

Therapeutic target genes (1):
- MIR543 (microRNA 543): PMID 30710498
